# Amino-acid transport

Organism: Homo sapiens
Source: Human Protein Atlas

Genes (55):
- SLC1A6 (solute carrier family 1 member 6)
- SLC38A2 (solute carrier family 38 member 2)
- SLC25A29 (solute carrier family 25 member 29)
- SLC6A20 (solute carrier family 6 member 20)
- SLC7A11 (solute carrier family 7 member 11)
- SFXN4 (sideroflexin 4)
- XK (X-linked Kx blood group antigen, Kell and VPS13A binding protein)
- SLC38A11 (solute carrier family 38 member 11)
- SLC7A5 (solute carrier family 7 member 5)
- SFXN1 (sideroflexin 1)
- SLC7A10 (solute carrier family 7 member 10)
- SLC1A1 (solute carrier family 1 member 1)
- SFXN5 (sideroflexin 5)
- MFSD12 (major facilitator superfamily domain containing 12)
- SLC7A2 (solute carrier family 7 member 2)
- SLC7A9 (solute carrier family 7 member 9)
- SLC1A2 (solute carrier family 1 member 2)
- SLC6A9 (solute carrier family 6 member 9)
- SLC7A1 (solute carrier family 7 member 1)
- SFXN2 (sideroflexin 2)
- SLC7A3 (solute carrier family 7 member 3)
- SFXN3 (sideroflexin 3)
- SLC25A44 (solute carrier family 25 member 44)
- SLC22A15 (solute carrier family 22 member 15)
- SLC7A14 (solute carrier family 7 member 14)
- SLC66A1 (solute carrier family 66 member 1)
- SLC43A1 (solute carrier family 43 member 1)
- SLC1A3 (solute carrier family 1 member 3)
- SLC7A6 (solute carrier family 7 member 6)
- SLC7A4 (solute carrier family 7 member 4)
- SLC6A15 (solute carrier family 6 member 15)
- SLC6A19 (solute carrier family 6 member 19)
- SLC36A4 (solute carrier family 36 member 4)
- SLC38A1 (solute carrier family 38 member 1)
- SLC38A9 (solute carrier family 38 member 9)
- SLC6A18 (solute carrier family 6 member 18)
- SLC38A8 (solute carrier family 38 member 8)
- SLC36A2 (solute carrier family 36 member 2)
- SLC3A2 (solute carrier family 3 member 2)
- SLC38A7 (solute carrier family 38 member 7)
- SLC38A6 (solute carrier family 38 member 6)
- SLC7A7 (solute carrier family 7 member 7)
- SLC17A5 (solute carrier family 17 member 5)
- SLC1A5 (solute carrier family 1 member 5)
- SLC7A13 (solute carrier family 7 member 13)
- SLC38A4 (solute carrier family 38 member 4)
- SLC38A10 (solute carrier family 38 member 10)
- SLC3A1 (solute carrier family 3 member 1)
- SLC6A17 (solute carrier family 6 member 17)
- SLC38A3 (solute carrier family 38 member 3)
- SLC6A7 (solute carrier family 6 member 7)
- SLC6A14 (solute carrier family 6 member 14)
- SLC43A2 (solute carrier family 43 member 2)
- SLC36A1 (solute carrier family 36 member 1)
- SLC7A8 (solute carrier family 7 member 8)
